Cephalorhynchus commersonii: curated Gene Ontology annotations
Source: UniProt-GOA
Evidence codes: ISS sequence or structural similarity

mitochondrial inner membrane (cellular component, GO:0005743)
- MT-CYB (Cytochrome b): located in, ISS
